Organism: Bos taurus
Source: Gene Ontology annotations
Aspect: biological process
Evidence codes: IBA biological aspect of ancestor; IEA electronic annotation; ISS sequence or structural similarity

Genes annotated directly (2):
- TRAPPC11 (trafficking protein particle complex subunit 11): involved in, IEA
- RAB11B (RAB11B, member RAS oncogene family): involved in, ISS; IBA; IEA

GO term: constitutive secretory pathway
A process of exocytosis found in all eukaryotic cells, in which transport vesicles destined for the plasma membrane leave the trans-Golgi network in a steady stream. Upon exocytosis, the membrane proteins and lipids in these vesicles provide new components for the plasma membrane, and the soluble proteins inside the vesicles are released into the extracellular space.
Identifier: GO:0045054
Synonyms: constitutive exocytosis
Parent terms: is a exocytosis
